Organism: Xenopus laevis
Source: Alliance of Genome Resources disease annotations
Evidence codes: IEA electronic annotation

Associated genes (2):
- ins.L (insulin L homeolog): implicated via orthology, IEA based on INS (Hsa)
- ins.S (insulin S homeolog): implicated via orthology, IEA based on INS (Hsa)

Further genes annotated to more specific terms (2):
kcnj11.S kcnj11.L

Disease: transient neonatal diabetes mellitus
A neonatal diabetes that is characterized by hyperglycemia during the neonatal period that remits during infancy but recurs in later life in most patients.
Identifier: DOID:0060334
Synonyms: DMTN; TNDM; TRANSITORY NEONATAL DIABETES MELLITUS
Parent terms: is a neonatal diabetes mellitus
Child terms with annotated genes: transient neonatal diabetes mellitus 3 (2)
